Organism: Mus musculus
Source: MSigDB 2026.2.Mm, GO molecular function

Members (8):
Abca1, Abca2, Abcb1a, Abcb1b, Atp10a, Atp10b, Mfsd2b, Spns2

Gene set: GOMF_SPHINGOLIPID_INTRAMEMBRANE_CARRIER_ACTIVITY
sphingolipid intramembrane carrier activity
Exact source: GO:0046624
